Organism: Xenopus tropicalis
Source: Alliance of Genome Resources disease annotations
Evidence codes: IEA electronic annotation

Associated genes (1):
- chrne (cholinergic receptor, nicotinic epsilon): implicated via orthology, IEA based on CHRNE (Hsa), Chrne (Mmu)

Disease: congenital myasthenic syndrome 4C
A congenital myasthenic syndrome characterized by autosomal recessive inheritance of postsynaptic neuromuscular junction defects, early-onset muscle weakness, and low amplitude of the miniature endplate potential and current that has material basis in homozygous or compound heterozygous mutation in the CHRNE gene on chromosome 17p13.
Identifier: DOID:0110679
Synonyms: CMS1D; CMS4C; CMS Id; congenital myasthenic syndrome 4C, associated with acetylcholine receptor deficiency; congenital myasthenic syndrome associated with acetylcholine receptor deficiency; congenital myasthenic syndrome type Id
Parent terms: is a autosomal recessive disease; is a congenital myasthenic syndrome 4
